# H3K4me1_CD34 Cultured Cells (part 1 of 2)

Organism: Homo sapiens
Source: Harmonizome dataset Roadmap Epigenomics Histone Modification Site Profiles
Set type: histone modification site profile
Association: gene-histone modification site profile associations by modification of histone near gene in cell or tissue
Measurement: histone DNA-binding by ChIP-seq

Genes (3336):
AADAT, AASDH, AASS, ABAT, ABCA17P, ABCA3, ABCB8, ABCC13, ABCC8, ABCD2, ABCD3, ABCG2, ABHD11, ABHD17C, ABHD18, ABTB1, ACAD10, ACAD11, ACADSB, ACIN1, ACO1, ACO2, ACOT13, ACOT7, ACOT8,
ACOT9, ACOXL, ACP6, ACSL4, ACSM3, ACTN2, ACTR3C, ACTR5, ACTR6, ACVR1, ACVR1C, ACY1, ACYP2, ADAM12, ADAM23, ADAMTS19, ADAMTS20, ADAMTS5, ADCY1, ADCY9, ADGRD1, ADGRG6, ADGRV1, ADH5, ADI1,
ADORA2B, ADRA1B, ADRA2A, ADRA2C, ADRM1, ADSS1, ADTRP, AFAP1L1, AFDN, AFG2A, AFMID, AGAP3, AGBL2, AGBL4, AGBL5, AGK, AGMAT, AGT, AHCTF1, AHCY, AHCYL2, AIDA, AIFM2, AIG1, AK7,
AK9, AKAP5, AKAP7, AKT1S1, AKT3, AKTIP, ALDH1A2, ALDH1A3, ALDH1B1, ALDH1L1, ALDH1L2, ALDH3A2, ALDH5A1, ALG10B, ALG11, ALG14, ALG2, ALG5, ALG6, ALK, ALKAL1, ALKAL2, ALKBH4, ALKBH6, ALOX15,
ALPL, ALS2CL, AMACR, AMDHD1, AMER1, AMER2, AMOTL2, AMPH, ANAPC4, ANGPTL2, ANK2, ANK3, ANKH, ANKHD1, ANKHD1-EIF4EBP3, ANKRA2, ANKRD16, ANKRD18DP, ANKRD26, ANKRD29, ANKRD35, ANKRD36BP2, ANKRD42, ANKRD45, ANKRD6,
ANKS1B, ANKS3, ANO10, ANO2, ANO5, ANXA5, AOAH, AOPEP, AOX1, AP3S1, APBA3, APBB1, APBB2, APBB3, APCDD1, APEH, APIP, APLNR, APOBEC3H, APOL4, APOL6, APPL1, APTX, AQP11, ARB2A,
ARFGEF3, ARFIP2, ARFRP1, ARG2, ARGFXP2, ARHGAP23, ARHGAP26, ARHGAP32, ARHGAP44, ARHGEF16, ARHGEF28, ARHGEF3, ARHGEF38, ARHGEF6, ARHGEF7, ARID4B, ARIH2, ARL13B, ARL16, ARL6, ARMC3, ARMC6, ARMC9, ARMCX1, ARMCX6,
ARMH4, ARNT2, ARSJ, ART5, ARV1, AS3MT, ASAH2B, ASAP2, ASAP3, ASB13, ASB2, ASCL1, ASF1A, ASNS, ASPNAT, ASTN2, ASXL3, ATF2, ATF6B, ATG12, ATG4D, ATOH1, ATP10D, ATP11A, ATP13A2,
ATP2A1, ATP5ME, ATP5PD, ATP5PF, ATP6V0C, ATP6V1F, ATP8A2, ATP8B1, ATP9A, ATPAF2, ATRAID, ATRN, ATRNL1, ATXN2L, ATXN7L1, AVPI1, B3GLCT, B3GNT6, B4GALNT1, B4GALNT2, B4GALNT3, B9D1, BAALC-AS2, BABAM2, BAIAP2L1,
BAIAP3, BBS1, BBS10, BBS12, BBS4, BBS5, BBS9, BCAM, BCAN, BCAS2, BCAS3, BCAT2, BCKDHB, BCL2L11, BCS1L, BEAN1, BHLHE23, BICC1, BICDL1, BICDL3P, BICRAL, BLTP2, BLVRB, BMP2, BMP3,
BMP8B, BMPER, BMPR1A, BMPR1B, BMS1P4, BNC2, BNIP3, BOC, BOK-AS1, BOLL, BPHL, BRAP, BRD9, BRF2, BRIX1, BRME1, BRMS1, BRMS1L, BRWD1-AS1, BRWD3, BST1, BTBD17, BTBD6, BTBD9, BTD,
BTN3A1, BUD13, BYSL, C11orf24, C14orf39, C15orf40, C15orf61, C16orf46, C16orf95, C18orf54, C19orf33, C1orf115, C1orf220, C1orf53, C1orf56, C1orf74, C1QL1, C1QL3, C1QTNF1, C1QTNF2, C22orf23, C2CD3, C2orf42, C2orf69, C3orf52,
C3orf70, C4orf33, C4orf36, C5orf22, C5orf52, C6orf118, C6orf120, C6orf52, C7orf57, C8orf33, C8orf48, C9orf43, C9orf50, CA13, CA3, CA5B, CABP7, CACFD1, CACHD1, CACNA1B, CACNA1D, CACNA2D1, CACNA2D2, CACNB2, CADM4,
CADPS2, CAGE1, CALCB, CALCR, CAMK2D, CAMK2N2, CAMK4, CAMLG, CAMSAP2, CAMSAP3, CAMTA2, CAP2, CAPN10, CAPN15, CAPN3, CARD19, CARMIL1, CARMIL2, CASC15, CASK, CASKIN1, CASP3, CASP8AP2, CATSPERE, CAV2,
CBFA2T2, CBX7, CBY1, CC2D1A, CC2D1B, CC2D2A, CC2D2B, CCBE1, CCDC110, CCDC124, CCDC13, CCDC134, CCDC146, CCDC152, CCDC169, CCDC169-SOHLH2, CCDC170, CCDC181, CCDC39, CCDC43, CCDC61, CCDC62, CCDC63, CCDC7, CCDC82,
CCDC83, CCDC85A, CCDC85B, CCDC85C, CCL24, CCN3, CCNB2, CCNF, CCNG1, CCNQ, CCR4, CCT6A3P, CD164L2, CD19, CD1D, CD200R1, CD24, CD244, CD300C, CD300LD, CD320, CD46, CD72, CD79A, CD79B,
CD86, CD8A, CDC14B, CDC20B, CDC37L1, CDC40, CDC42BPA, CDC42BPB, CDH18, CDIN1, CDIPT, CDK18, CDK2, CDK20, CDK5R1, CDKL2, CDKN2A-AS1, CDKN2B, CDON, CDPF1, CDS1, CDV3, CELF6, CELSR3, CENPH,
CENPK, CENPL, CENPS, CENPS-CORT, CEP104, CEP120, CEP162, CEP170B, CEP290, CEP350, CEP43, CEP44, CEP70, CEP78, CEP83, CEP89, CERKL, CERT1, CFAP144, CFAP157, CFAP161, CFAP206, CFAP20DC, CFAP210, CFAP251,
CFAP263, CFAP299, CFAP36, CFAP410, CFAP53, CFAP68, CFAP69, CFAP70, CFAP97, CFDP1, CFL2, CFTR, CGNL1, CHAMP1, CHCHD2, CHCHD6, CHD1, CHD5, CHEK2, CHFR, CHGB, CHIC1, CHLSN, CHMP4C, CHN1,
CHP2, CHRNA6, CHRNA7, CHRNB4, CHRNG, CHST14, CHST3, CHST4, CHST6, CHSY3, CHTF8, CIAPIN1, CIDEA, CIDECP1, CIMAP1C, CIMAP3, CIMIP2C, CIMIP6, CINP, CISD3, CIT, CITED1, CKAP4, CKM, CLCN2,
CLCN3, CLDN14, CLDN23, CLEC11A, CLIC3, CLIP1, CLIP2, CLK1, CLMN, CLMP, CLN6, CLPSL2, CLSPN, CLSTN2, CLSTN3, CLUHP3, CLXN, CMTM8, CNOT11, CNTN5, CNTNAP2, CNTNAP5, CNTRL, COA4, COA5,
COBL, COBLL1, COG8, COL14A1, COL1A2, COL21A1, COL24A1, COL25A1, COL4A3, COL4A4, COL5A1, COL7A1, COLCA1, COLGALT1, COMMD2, COMMD4, COMMD9, COPA, COPB1, COPG1, COPG2, COPS2, COPS8, COPS9, COPZ1,
COQ10B, COQ3, COQ5, COQ9, COX10, COX14, COX5B, COXFA4, CPA3, CPD, CPE, CPEB1, CPM, CPNE9, CPSF4, CPXM1, CR1L, CRABP1, CRABP2, CRACDL, CREG2, CRELD1, CRELD2, CRIM1, CRISPLD2,
CRLS1, CRNKL1, CRYGD, CSF1, CSF2RA, CSF3, CSNK1G1, CSRNP2, CSRP2, CST3, CSTF2T, CT62, CTDSPL, CTH, CTNND2, CTSF, CTSG, CTSH, CTSL, CTSV, CTTN, CTTNBP2, CTXN2, CUL2, CUTC,
CWF19L2, CWH43, CXCL1, CXCL11, CXCL12, CXCL5, CXCR1, CXXC4, CYB5A, CYB5B, CYB5D2, CYBRD1, CYP24A1, CYP2J2, CYP2U1, CYP39A1, CYP46A1, CYP4F22, CYP4V2, CYRIB, CYS1, CYTH3, DAB1, DAGLA, DAPK3,
DARS2, DBF4, DBIL5P, DBX2, DCAF16, DCAF17, DCAF4, DCAF6, DCBLD1, DCDC1, DCHS2, DCLK1, DCLRE1B, DCTD, DCUN1D2, DDHD2, DDIT4L, DDX11, DDX12P, DDX27, DDX42, DDX51, DDX59, DDX60, DEF8,
DEGS1, DELE1, DEMA1, DENND1C, DENND2C, DENND4A, DENND6B, DEUP1, DFFB, DGKH, DGKI, DHDDS, DHDH, DHFR, DHRS4, DHX30, DHX34, DHX35, DHX38, DHX57, DIAPH3, DIPK1A, DIRAS2, DIRAS3, DIS3,
DIS3L2, DISP2, DISP3, DLGAP1, DLL3, DLL4, DLX3, DLX5, DLX6, DMAC2L, DMRT1, DMRTA1, DNAAF10, DNAAF3, DNAAF8, DNAH11, DNAH12, DNAH6, DNAI3, DNAJB14, DNAJB9, DNAJC19, DNAJC22, DNAJC24, DNAJC28,
DNAJC3, DNAJC5B, DNAL1, DNAL4, DNER, DNM3, DNM3OS, DOC2A, DOC2GP, DOCK3, DOCK7, DOCK9, DOLK, DOLPP1, DORIP1, DPCD, DPH1, DPH5, DPH6, DPM1, DPP7, DPP9, DPPA4, DPY19L1, DPY30,
DPYSL2, DPYSL3, DPYSL4, DPYSL5, DRAP1, DRC2, DRC5, DROSHA, DSCR9, DSP, DTHD1, DTNB, DTWD2, DTX3, DUS2, DUSP16, DUSP18, DUSP4, DUSP9, DYDC1, DYNC2H1, DYNC2LI1, DYNLRB2, DYNLT1, DYNLT2,
DYRK3, DZANK1, DZIP1, E2F5, EARS2, EBF1, EBI3, ECEL1P2, ECH1, ECI1, ECI2, ECM1, ECRG4, ECSIT, EDF1, EED, EEF1A2, EEF1AKMT3, EEF1DP3, EFCAB11, EFCAB6, EFNA3, EFNB2, EFNB3, EGFEM1P,
EI24, EID3, EIF1AX, EIF2AK3, EIF2B1, EIF2S1, EIF4E3, EIF4ENIF1, ELAPOR2, ELAVL3, ELAVL4, ELFN2, ELL3, ELMOD1, ELOC, ELOVL2, ELP2, ELP4, EMC1, EMC2, EMC4, EMC6, EMC7, EMCN, EME1,
EME2, EMID1, EMILIN2, EML5, EMP2, EMSY, EN2, ENDOD1, ENDOV, ENHO, ENPP1, ENPP5, ENSA, ENTPD2, ENTPD3, ENTREP2, EOGT, EOLA1, EOMES, EP400, EPB41, EPB41L4A, EPB41L5, EPCAM, EPHA3,
EPHA4, EPHB3, EPHB4, EPN1, EPO, EPOP, EPS8, EPS8L2, ERAL1, ERBB3, ERBB4, ERCC6L, EREG, ERGIC3, ERH, ERICH3, ERICH5, ERICH6B, ERMAP, ERMARD, ERP29, ERRFI1, ESCO1, ESM1, ESPN,
ESRP1, ESX1, ESYT3, ETF1, ETFA, ETNPPL, ETV5, ETV7, EVA1C, EVC2, EXD2, EXD3, EXO1, EXOC1, EXOC3, EXOSC4, EXOSC9, EXPH5, EXT2, EXTL3, EYA3, EYA4, FA2H, FAABTP, FAAH2,
FABP3, FADS6, FAF2, FAHD1, FAHD2A, FAHD2B, FAM120A2P, FAM124A, FAM131C, FAM13C, FAM149A, FAM151B, FAM156A, FAM161A, FAM161B, FAM162B, FAM171A1, FAM186B, FAM201A, FAM20A, FAM20C, FAM217B, FAM222A, FAM229B, FAM241B,
FAM43B, FAM47E-STBD1, FAM50A, FAM53A, FAM76A, FAM78B, FAM81A, FAM86C1P, FAM86EP, FAM86FP, FAM89B, FANCA, FANCE, FANCM, FARP1, FASTKD3, FAT4, FAXC, FAXDC2, FBH1, FBLL1, FBLN2, FBLN7, FBN1, FBXL12,
FBXL18, FBXL19, FBXL20, FBXO16, FBXO2, FBXO21, FBXO24, FBXO32, FBXW2, FBXW7, FBXW9, FCHO2, FCHSD1, FCMR, FCRL2, FCRLA, FDPS, FDXACB1, FDXR, FERMT2, FFAR4, FGD3, FGF13, FGF18, FGF19,
FGF22, FGF5, FGFBP2, FHIT, FHL3, FHOD3, FICD, FIG4, FIGN, FIRRM, FKBP11, FKBP4, FKBP8, FKBP9, FKTN, FLCN, FLJ30679, FLJ36777, FLJ44511, FLT4, FLYWCH2, FMN2, FN1, FN3K, FNDC1,
FNDC11, FNDC4, FOLH1, FOXA1, FOXC1, FOXH1, FOXQ1, FOXRED1, FRA10AC1, FRG1, FRMD3, FRZB, FSIP2, FTCDNL1, FUBP3, FUT6, FXYD5, FZD1, FZD4, FZD6, FZD7, FZD9, GABRB2, GAD2, GADL1,
GAK, GAL, GAL3ST3, GAL3ST4, GALK2, GALNT12, GALNT5, GALNTL6, GALR1, GANC, GAR1, GAREM1, GAREM2, GARIN5A, GARRE1, GART, GAS1, GASK1A, GATAD1, GATB, GBE1, GBP1, GBP4, GBX1, GCNT2,
GCOM1, GCSAML, GDAP2, GDF7, GDPD5, GEMIN4, GEMIN6, GFOD2, GFPT2, GGCX, GGPS1, GHR, GHSR, GID4, GIN1, GINM1, GINS2, GIPC1, GIPC2, GJA3, GJB2, GJB6, GJC3, GLB1L2, GLDC,
GLE1, GLI3, GLIPR1L1, GLRA3, GLRB, GLT8D2, GLYATL1, GMDS, GMEB2, GMNC, GMPPA, GMPR, GNA13, GNA14, GNAO1, GNAO1-AS1, GNB5, GNG3, GOLGA1, GOLPH3L, GOLT1B, GON7, GORAB, GOSR1, GOT1,
GP6, GPAT3, GPBAR1, GPC3, GPC4, GPC6, GPKOW, GPM6B, GPN1, GPR137B, GPR148, GPR158, GPR161, GPR27, GPR37, GPR39, GPR55, GPR83, GPRASP1, GPRC5A, GPRC5B, GPRC5C, GPRIN1, GRAMD1A, GRAMD1C,
GRAP2, GREB1L, GREM1, GRHL1, GRIA4, GRIK1, GRIN2D, GRIPAP1, GRK4, GRPEL1, GRWD1, GSTA4, GSTCD, GSTO1, GSTO2, GSTP1, GTF2E1, GTF2H1, GTF2H3, GTF2IRD1, GTPBP4, GUCY1A2, GUSB, GVINP1, GXYLT2,
GYG1, GYS1, H1-5, H2AC25, H2AC6, H2BC10, H2BC17, H2BC21, H2BC5, H2BC9, H3C6, HABP4, HACD1, HACD2, HACD4, HACL1, HAGH, HAL, HAPLN4, HAR1B, HARS1, HARS2, HAS2, HAUS3, HAX1,
HBM, HCCS, HCN2, HCRTR1, HDDC3, HDGFL2, HDHD3, HECTD2, HELQ, HELT, HELZ2, HERC1, HERC3, HES2, HES6, HEXB, HEY1, HFM1, HGS, HIBADH, HIGD2A, HIGD2B, HIKESHI, HIVEP2, HIVEP3,
HLA-H, HLX, HMCN1, HMGB2, HMGN2, HMHB1, HMMR, HNMT, HNRNPK, HNRNPUL2, HNRNPUL2-BSCL2, HOMER1, HOMER3, HOTTIP, HOXA13, HOXA2, HOXB2, HOXD8, HOXD9, HPCA, HPCAL1, HPS5, HRAS, HRH3, HS2ST1,
HS3ST3A1, HS6ST3, HSBP1, HSCB, HSD52, HSDL2, HSPA14, HSPA2, HSPA4, HSPA4L, HSPBP1, HTATIP2, HTR6, HTR7, HTRA1, HUNK, HYI, HYKK, HYPK, ICAM2, ICAM3, ICE1, ICOS, IDE, IDO1,
IER5, IFI27L2, IFI44L, IFIH1, IFIT5, IFNLR1, IFRD1, IFT172, IFT20, IFT22, IFT54, IFT70B, IFT74, IFT88, IGBP1, IGF2R, IGFBP7, IGFBPL1, IGHMBP2, IGSF8, IGSF9, IGSF9B, IK, IKZF5, IL12RB2,
IL15, IL17D, IL17RB, IL27, IL40, ILDR1, ILDR2, IMMP1L, INA, ING3, ING5, INPP1, INSYN2A, INTS10, INTS12, INTS14, INTS6, INTU, IP6K1, IQCF2, IRAK1BP1, IRAK2, IRF6, IRS4, IRX5,
ISG20, ISG20L2, ISM2, ISY1, ISY1-RAB43, ITGA2, ITGA2B, ITGB1BP1, ITGB1BP2, ITGB3, ITGB3BP, ITGB4, ITGB5, ITIH5, ITLN1, ITPKA, ITPR3, IWS1, JAK2, JAM2, JCAD, JCHAIN, JMJD1C, JMJD7, JMJD7-PLA2G4B,
JOSD2, JPH1, JPH2, JPH3, JPX, JRKL, KANK1, KAT5, KATNAL2, KBTBD8, KCNA1, KCNA2, KCNA7, KCNB2, KCNC1, KCNC4, KCND2, KCNE1, KCNF1, KCNG1, KCNG3, KCNH1, KCNH2, KCNIP3, KCNJ11,
KCNJ2, KCNJ3, KCNJ5-AS1, KCNJ6, KCNK1, KCNK12, KCNK13, KCNK3, KCNMA1, KCNMB3, KCNMB4, KCNN2, KCNQ1DN, KCNQ2, KCNQ3, KCNQ4, KCNRG, KCNS2, KCNS3, KCNT2, KCNV1, KCP, KCTD10, KCTD13, KCTD18,
KCTD20, KCTD8, KDELR3, KDM6A, KDM6B, KDM7A, KDR, KHDRBS2, KHDRBS3, KIAA0232, KIAA0586, KIAA0825, KIAA1217, KIF12, KIF15, KIF16B, KIF17, KIF19, KIF20A, KIF21A, KIF26B, KIF6, KIFAP3, KIRREL2, KITLG,
KIZ, KL, KLC3, KLF14, KLF15, KLF4, KLHDC1, KLHL25, KLHL26, KLHL27, KLHL3, KLHL32, KMT5C, KNOP1, KREMEN1, KRIT1, KRT10-AS1, KRTAP4-11, KRTAP5-1, KRTAP5-8, L3MBTL1, L3MBTL4, LACC1, LAG3, LAMA3,
LAMA4, LAMB2, LAMC2, LAMTOR5, LANCL2, LARP1B, LARP6, LCA5, LCE3A, LCLAT1, LCMT2, LDLRAD2, LDLRAD3, LDLRAD4, LENG8, LETMD1, LGALS3, LGALSL, LGI2, LGR6, LHFPL6, LHPP, LIG1, LIMA1, LIMD2,
LIMK1, LIN28A, LIN28B, LIN52, LIN7A, LINC00092, LINC00471, LINC00472, LINC00475, LINC00574, LINC00597, LINC00612, LINC00652, LINC01465, LINC01558, LINC01600, LINC01963, LINC02693, LINC02716, LINC02870, LINC02872, LINC02877, LINGO3, LIPG, LIPT1,
LLPH, LMBR1, LMCD1, LMF1, LMF2, LMNA, LMNTD2, LMTK1, LOC100128288, LOC100128398, LOC100129361, LOC100129620, LOC100130357, LOC100130451, LOC100130950, LOC100131655, LOC100270746, LOC100272217, LOC100287846, LOC100287944, LOC100288069, LOC100288842, LOC100288911, LOC100288974, LOC100294362,
LOC100379224, LOC100505715, LOC100506083, LOC100506136, LOC100506368, LOC100506388, LOC100507053, LOC100507156, LOC100507205, LOC100507346, LOC100507600, LOC100630918, LOC148413, LOC149950, LOC151475, LOC153684, LOC155060, LOC200726, LOC283856, LOC284798, LOC285626, LOC286189, LOC339529, LOC339803, LOC344967,
LOC389705, LOC440461, LOC442497, LOC554223, LOC643387, LOC643733, LOC643770, LOC644145, LOC644554, LOC645434, LOC653653, LOC728024, LOC728392, LOC728739, LOC728752, LOC730102, LPAR3, LPCAT4, LPGAT1, LRCH4, LRGUK, LRIG3, LRP10, LRRC10B, LRRC14B,
LRRC17, LRRC23, LRRC26, LRRC3, LRRC61, LRRC75A, LRRC8C, LRRC8C-DT, LRRC8E, LRRN1, LRWD1, LSG1, LSM11, LSM3, LSM7, LSR, LTBP1, LTC4S, LUZP6, LVRN, LY6K, LYAR, LYRM2, LYSET, LYSMD1,
LZIC, MAB21L1, MACROD1, MACROD2, MAD2L1, MAD2L1BP, MAD2L2, MAGEH1, MAGI1, MAGI2, MAGI2-AS3, MAGI3, MAK, MAK16, MAL2, MAN1B1, MAN2B2, MANBAL, MAOA, MAP2, MAP2K7, MAP3K10, MAP4K1, MAP6, MAP6D1,
MAPK10, MAPK12, MAPK15, MAPK4, MAPK8IP1, MAPKAPK5, MAPRE3, MARK1, MARVELD1, MAST2, MASTL, MAT2A, MATCAP1, MATN3, MAU2, MB21D2, MBD5, MBLAC2, MBTD1, MBTPS1, MCC, MCF2L, MCIDAS, MCM3, MCOLN1,
MCOLN3, MCTP1, MDC1, MDGA2, ME3, MED12L, MED16, MED18, MED19, MED20, MED8, MEF2A, MEG3, MEGF10, MEGF11, MEIOC, MEIS3, MELTF, MELTF-AS1, MEOX1, MEOX2, MET, METAP2, METTL1, METTL18,
METTL23, METTL25, METTL4, MEX3D, MFAP3L, MFN1, MFSD11, MFSD8, MGAT2, MGC12916, MGC72080, MGMT, MICAL3, MICU1, MICU2, MID1IP1, MIEN1, MIMS1, MIOS, MIPOL1, MIR1207, MIR1258, MIR1282, MIR140, MIR152,
MIR1538, MIR210HG, MIR2110, MIR2114, MIR22, MIR2276, MIR2277, MIR2682, MIR3148, MIR3178, MIR31HG, MIR34C, MIR3613, MIR3656, MIR365A, MIR3680-1, MIR3941, MIR3978, MIR4281, MIR4309, MIR4482, MIR4488, MIR4707, MIR4724, MIR4733
